# TTC-709

Organism: Homo sapiens
Source: Enrichr library DepMap CRISPR GeneDependency CellLines 2023
Set type: genes whose CRISPR knockout reduces the fitness of a cancer cell line
Resource: https://depmap.org/

Genes (533):
ACAP3, ACD, ACSL3, ADAMTSL4, AGPAT2, AHCYL1, AKTIP, ALKBH7, ANKRD49, ANP32E, AP1G2, ARHGEF5, ARID2, ARPC5, ARSA, ASB6, ASF1A, ATN1, ATP1B3, ATP23, ATP5ME, ATP5MG, ATP5PO, ATRX, AUNIP,
AURKAIP1, BAD, BARD1, BCAP31, BCDIN3D, BLTP2, BMF, BRAP, BRCA1, BRCA2, BRK1, BRMS1, BRPF1, BTBD17, C16orf86, C16orf95, C17orf58, C1D, C1QBP, CACNB1, CACNB3, CALML6, CAPN1, CCDC12, CCDC137,
CCDC184, CCDC71L, CCDC9, CCND3, CCNL2, CDH2, CDK5RAP2, CDS2, CEND1, CENPX, CEP97, CHAMP1, CHCHD3, CHKA, CHRNG, CHTF18, CIAO2A, CIT, CITED4, CKAP2L, CKS2, CLK2, COA8, COG4, COMMD8,
COQ2, COX11, COX18, COX19, COX5B, COX6B1, COXFA4, CPOX, CSH2, CSKMT, CST3, CTAGE9, CTBP2, CTDSP2, CTNNA1, CTXN1, CXXC1, CYB561D1, CYC1, CYP27B1, CYP2A13, DAXX, DEFB129, DIDO1, DNAAF5,
DNAJA1, DNAJC30, DNASE1, DPM2, DPY30, DROSHA, DUSP12, DUSP8, DUXA, DVL1, DYNLT1, EED, EEF1AKMT2, EEF1AKMT3, EGR4, EIF2AK3, EIF3L, EIF4H, ELOA, EMC4, EP300, EPC2, EPHA7, EPOP, EPS8L1,
ERAL1, EXOC8, EXT1, FAAP20, FANCF, FAR2, FBLIM1, FERMT2, FGFR1OP2, FGFR2, FKBP1A, FLOT1, FRG2B, GAS1, GATC, GCN1, GET1, GET4, GGCX, GID4, GLI1, GLRX3, GLRX5, GLTP, GNAQ,
GNL1, GOLGA6B, GON4L, GON7, GOT2, H1-2, H1-4, H2AC21, H2AC25, H2AC7, H2AC8, H3C1, H3C2, H3C4, H4C1, H4C7, HAP1, HAPLN2, HARS2, HCFC1R1, HDLBP, HERC6, HES7, HIGD2A, HMGN1,
HNRNPA0, HNRNPA1, HNRNPA2B1, HNRNPR, HOXC10, HSD11B1L, HSD17B10, HSD17B12, HSPA6, HUS1, IBA57, ICE2, IDH3A, IGF2BP2, IGFBP3, IGFLR1, IL17D, IL9R, IMPDH2, INHBE, IRS4, IRX3, ISOC2, ITM2B, IWS1,
JMJD6, JOSD1, KAT2A, KCNJ9, KEAP1, KHDRBS1, KIAA1143, KIAA1328, KIF18B, KLF16, KNTC1, KRT12, KRT33A, KRTAP4-3, KRTAP5-1, KRTAP9-6, LAMTOR4, LENG1, LIG1, LIN28A, LLPH, LRRC73, LSM12, MAML1, MAN1A2,
MAPRE1, MARCHF9, MDM2, MEAF6, MED10, MED19, MEMO1, METTL1, METTL17, METTL23, MEX3A, MGAT1, MGAT2, MIB1, MICOS10, MICOS13, MINDY2, MIPEP, MPHOSPH8, MPZL1, MRM2, MRPL12, MRPL14, MRPL15, MRPL17,
MRPL23, MRPL24, MRPL28, MRPL46, MRPL48, MRPL50, MRPL58, MRPL9, MRPS18B, MRPS26, MRPS28, MRPS30, MRPS31, MRPS35, MRTFA, MT1X, MT2A, MTFMT, MTIF2, MUC20, MYB, MYBL2, MYCBPAP, MYG1, MZF1,
MZT2A, NABP2, NAF1, NAV1, NDE1, NDUFA5, NDUFA6, NDUFA8, NDUFB11, NDUFB2, NDUFB4, NDUFB6, NDUFB8, NDUFC1, NDUFS1, NDUFS2, NDUFS3, NDUFS7, NFATC2IP, NFE2L3, NFKBIE, NFRKB, NIPBL, NME2, NOA1,
NOL3, NPB, NPL, NSMCE1, NSMF, NSUN5, NUDT16L1, NUTM2A, NXT1, ODF4, OGA, OR2T2, OR4N2, OR5A2, OR6C6, OR7G2, OS9, P3H1, P4HTM, PAK2, PALB2, PAOX, PAQR3, PARN, PARS2,
PCDHGC3, PCNX3, PDCD5, PDCD6IP, PDCL, PDS5A, PEF1, PGBD2, PGBDF, PGLS, PHF12, PIAS1, PIGH, PIK3CA, PIN1, PKN2, PLEKHM1, PNMA1, POFUT1, POGZ, POLE3, POLG2, POLQ, POLR3D, POM121,
PPM1D, PPM1G, PPP1CC, PPP1R3E, PRCC, PRKACA, PRKRIP1, PROCA1, PRR7, PSME2, PSPC1, PSTK, PTAR1, PTCD1, PTDSS1, PTH2, PTMS, PTP4A2, PTTG1, PYGL, PYM1, PYURF, QRICH1, RAB11A, RABL2A,
RANBP3, RASA4, RBM34, RBSN, RCC1L, RDM1, REST, REV3L, REX1BD, RFWD3, RGP1, RHBDF1, RIC3, RILP, RMND5A, RNF11, RNF168, RNF181, ROPN1, ROPN1L, RPE65, RPP25L, RPUSD4, RRAD, RRAGA,
RSPH9, RUNX2, SACK1E, SAMD4B, SCG5, SCNM1, SCO2, SCYL1, SDF2L1, SDHAF1, SEC62, SEMA4C, SEPHS2, SEPSECS, SERINC4, SETDB1, SGPP1, SIGLEC11, SLC25A10, SLC25A18, SLC25A22, SLC27A5, SLC30A9, SLC35D2, SLC38A2,
SLC39A10, SLC3A2, SLC7A5, SMARCA4, SMARCD1, SMIM3, SMURF1, SOCS3, SOWAHC, SOX10, SOX15, SOX2, SPEF1, SPNS1, SRRD, SRRM2, SSBP3, SSH2, STAG1, STK3, STRIP1, STT3B, SUZ12, SVBP, SZT2,
TADA1, TADA2A, TADA2B, TADA3, TAF13, TAF1D, TAF5L, TAF6L, TBC1D10B, TBC1D10C, TCERG1, TDP2, TEDC2, TEFM, TFAP4, THAP6, TIMMDC1, TLCD1, TMEM181, TMEM242, TMEM97, TMSB10, TOR2A, TOX4, TRIM61,
TRNAU1AP, TSC22D2, TSFM, TSLIG3C, TSPAN31, TUBA1A, TUBE1, TUBG2, TXNL1, TXNRD1, UBE2J2, UBE2O, UBE2S, UBE2Z, UBIAD1, UBR5, UCN, UGCG, ULBP2, UNC50, UQCC1, UQCC3, UQCR11, USE1, USP18,
VKORC1L1, VOPP1, VPS54, WARS2, WASHC2C, WDR48, WDR76, XAGE3, XRCC1, XRCC4, XYLT2, YAP1, YPEL1, YPEL4, YWHAG, ZACN, ZBTB45, ZC3HAV1, ZDHHC22, ZFAND5, ZFC3H1, ZFHX4, ZFR, ZMYND8, ZNF217,
ZNF236, ZNF273, ZNF593, ZNF622, ZNF658, ZNF696, ZNF91, ZZEF1
